Organism: Homo sapiens
Source: Harmonizome dataset GAD Gene-Disease Associations
Set type: disease
Association: gene-disease associations curated from genetic association studies
Measurement: genetic association by data aggregation from genome-wide association and other genetic association studies

Genes (8):
- GSTM1 (glutathione S-transferase mu 1)
- HLA-DRB1 (major histocompatibility complex, class II, DR beta 1)
- GSTT1 (glutathione S-transferase theta 1)
- HFE (homeostatic iron regulator)
- MTHFR (methylenetetrahydrofolate reductase)
- HLA-B (major histocompatibility complex, class I, B)
- HLA-A (major histocompatibility complex, class I, A)
- TP53 (tumor protein p53)

Gene list: cervical intraepithelial neoplasia; cervical neoplasm; papillomavirus infections; uterine cervical neoplasms
disease cluster belonging to disease group cancer (Genetic Association Database)
